# creatine transmembrane transport

Organism: Danio rerio
Source: Gene Ontology annotations
Aspect: biological process
Evidence codes: IBA biological aspect of ancestor; ISS sequence or structural similarity

The directed movement of creatine across a membrane.

Genes annotated directly (1):
- slc16a12b (solute carrier family 16 member 12b): involved in, ISS; IBA

Identifier: GO:0015881
Parent terms: is a monocarboxylic acid transport; is a modified amino acid transport; is a carboxylic acid transmembrane transport
